# Lung_Xi05_50genes

Organism: Homo sapiens
Source: GeneSigDB
Tissue: Lung
Study organism: Human
Platform: affy_HuGeneFL
Source paper: PMID 15930348, Table21

Table 2. Top 50 genes associated with nodal metastases from PAM classification

Genes (40):
- CEBPB (CCAAT enhancer binding protein beta)
- CIRBP (cold inducible RNA binding protein)
- COL1A1 (collagen type I alpha 1 chain)
- COL1A2 (collagen type I alpha 2 chain)
- COL3A1 (collagen type III alpha 1 chain)
- COL5A2 (collagen type V alpha 2 chain)
- CST3 (cystatin C)
- CSTB (cystatin B)
- FN1 (fibronectin 1)
- GPI (glucose-6-phosphate isomerase)
- H2AZ1 (H2A.Z variant histone 1)
- HLA-B (major histocompatibility complex, class I, B)
- HSPA8 (heat shock protein family A (Hsp70) member 8)
- JUND (JunD proto-oncogene, AP-1 transcription factor subunit)
- KRT15 (keratin 15)
- LDHB (lactate dehydrogenase B)
- LGALS1 (galectin 1)
- MGP (matrix Gla protein)
- OAZ1 (ornithine decarboxylase antizyme 1)
- PGK1 (phosphoglycerate kinase 1)
- PLP2 (proteolipid protein 2)
- PTGDS (prostaglandin D2 synthase)
- RAB31 (RAB31, member RAS oncogene family)
- RPL37 (ribosomal protein L37)
- RPLP1 (ribosomal protein lateral stalk subunit P1)
- RPS23 (ribosomal protein S23)
- RPS26 (ribosomal protein S26)
- RPS8 (ribosomal protein S8)
- S100A10 (S100 calcium binding protein A10)
- S100A11 (S100 calcium binding protein A11)
- S100A2 (S100 calcium binding protein A2)
- S100A4 (S100 calcium binding protein A4)
- SFTPD (surfactant protein D)
- SLU7 (spliceosome associated SLU7)
- SPARC (secreted protein acidic and cysteine rich)
- TAGLN (transgelin)
- TGFBI (transforming growth factor beta induced)
- TPI1 (triosephosphate isomerase 1)
- USP11 (ubiquitin specific peptidase 11)
- VIM (vimentin)
